Regulator: Gata3 (GATA binding protein 3)
Species: Mus musculus
Database: RegNetwork

Targets (441):
Sptssb, Mir5101, Dusp2, Snord66, Lama4, Dolk, mmu-miR-452-5p, Dlg2, Nos3, Inha, mmu-miR-132-5p, Mir1190, Megf8, Pum2, mmu-miR-452-3p, Prl3d1, Smad5, Matn1, Unc45a, Slc25a11, mmu-miR-338-3p, Lmcd1, D130009I18Rik, Pabir1, Gm17751,
mmu-miR-1982.1-3p, mmu-miR-133b-3p, Dnajc9, Slc25a31, Adgrl4, B4galt4, Bco2, Aldh18a1, Tcp11l2, Mlh1, Mir6376, mmu-let-7b-3p, Myf5, Traip, Mir694, Jun, mmu-miR-216b-3p, mmu-miR-181d-3p, mmu-miR-3090-3p, mmu-miR-22-5p, Fcgr2b, Epo, Zfp282, Myrfl, Foxp3,
Lrp2, Mir6375, Slc14a2, Tmem25, E130304I02Rik, Rbm41, Adam10, Hdac7, Ntrk3, Mir882, 1700113H08Rik, Prok1, Or4d10, mmu-miR-365-3p, Mir3971, Chst11, Lims1, mmu-miR-22-3p, Igsf1, mmu-miR-3070b-5p, 3110099E03Rik, Mir6409, St3gal6, mmu-miR-151-3p, Khk,
mmu-miR-291b-5p, mmu-miR-155-3p, mmu-miR-181c-5p, Krt73, mmu-miR-294-3p, Vamp3, Lamb1, Ppara, Gm5464, Tbx21, Gpr174, Mir217, Trappc6b, Tma7, 4930511M06Rik, mmu-miR-5625-5p, Cd226, Ddit4l, Or10j27, Mir1195, Zdhhc17, Hoxc8, Or8d4, AA465934, Hotair,
Triml1, Fmnl3, Slc6a19, Or13e8, mmu-miR-3058-3p, Kcnk3, Pou2af1, Mir1932, Mir1982, mmu-miR-143-3p, mmu-miR-155-5p, Uchl3, Trp63, Mir6352, mmu-miR-615-3p, Zfp219, mmu-miR-340-5p, Ints14, C130083M11Rik, Gnl2, Nnat, mmu-miR-1843a-5p, Ppp1r12b, Mcc, mmu-miR-344d-3-5p,
Unc13d, Dtd2, Dpy19l1, A130010J15Rik, Gm10549, Sfpq, Oaz1-ps, mmu-miR-760-3p, Eda, Spry2, Zfpm2, mmu-miR-294-5p, mmu-miR-1943-3p, 4930487H11Rik, Cxcr3, mmu-miR-3058-5p, Lgals6, Lgi1, mmu-miR-187-3p, mmu-miR-340-3p, mmu-miR-615-5p, mmu-miR-3070a-5p, Eif4a1, Eif4ebp3, Atp5pd,
mmu-miR-1982-5p, mmu-miR-3075-5p, Dbpht2, Speg, mmu-miR-3070b-3p, Sox2, mmu-miR-5625-3p, mmu-miR-433-3p, Rnf122, Rarb, Fermt2, mmu-miR-3085-3p, Fbxl20, mmu-miR-143-5p, Rps6ka6, Masp1, Il13, Crip1, mmu-miR-431-3p, Rims3, mmu-miR-148a-5p, Ddx17, Pigv, Tekt5, Dmrtc2,
mmu-miR-1b-5p, Ttc36, Vstm2l, Pggt1b, Plekhg6, Gata2, Gmppa, Mir1902, mmu-miR-32-3p, Apip, mmu-miR-224-3p, mmu-miR-1982.2-3p, Scp2d1, G530011O06Rik, mmu-miR-217-5p, mmu-miR-344d-3p, mmu-miR-760-5p, Gata1, Zic4, Lyzl4, Dsg4, mmu-miR-431-5p, Lcat, mmu-miR-129-5p, Zfp740,
Mir1895, Atp6v1g2, Pced1b, Mir6358, mmu-miR-338-5p, mmu-miR-670-3p, Pklr, Fam110d, Spta1, Pcdhac2, Mir3970, Klhl14, Mir5104, Csf2, Krtap6-2, Rab1b, Mir704, mmu-miR-325-3p, Farp2, Ankrd1, mmu-miR-3075-3p, Mir599, Ing4, Trim15, mmu-miR-3471,
8430422H06Rik, Gata5, Map1lc3a, Prelid1, Plekha6, mmu-miR-293-5p, Mir195b, Abcg5, Oxct1, Arhgap28, mmu-miR-151-5p, mmu-miR-1941-5p, Dlat, Mtx2, Vps18, Mogat2, Kat6b, Foxp2, mmu-miR-181c-3p, Cnppd1, Zfpm1, mmu-miR-133b-5p, Mir6338, 4930509K18Rik, Slc26a7,
Hoxb6, Prickle2, Etv2, Lmo3, Gm6213, mmu-miR-875-3p, mmu-miR-345-3p, Mir327, mmu-miR-216b-5p, mmu-miR-365-2-5p, Mir6342, Ech1, Cela2a, Fos, Rpl8, Mir6381, mmu-miR-32-5p, Rfesd, Alg9, 4930592I03Rik, Stat6, Tamalin, Pou3f4, Kif21a, Ank2,
mmu-miR-217-3p, Mir5118, Mir6404, Mir1962, Ccl27a, mmu-miR-295-3p, Mrpl10, Sdhb, mmu-miR-345-5p, Zfp46, Mir1941, mmu-miR-206-5p, Slc25a2, Slc6a9, 1700027I24Rik, mmu-miR-224-5p, Nadk, Bpifb4, Sh2b3, Srrd, Trim66, mmu-miR-132-3p, Brms1l, Coa8, mmu-miR-3078-3p,
Gadd45a, Gata6, mmu-miR-1186a, Ddx5, Mir1904, Apmap, Hpse2, 1700123O12Rik, Hoxa5, Tslp, Gm1968, mmu-miR-433-5p, En1, Chst4, mmu-miR-3078-5p, Rgs7bp, mmu-miR-1b-3p, Arhgef10l, 4930433B08Rik, mmu-miR-212-5p, Ccng2, Asap1, Med1, Sec13, mmu-miR-293-3p,
Mir1969, Oaz1, Macroh2a3, mmu-miR-299b-3p, mmu-miR-3572-3p, mmu-miR-206-3p, Cdk6, Smim45, Ankrd40, Runx1t1, Map4k5, Sorbs3, Tomt, Etv1, Tmem209, Zfr, 4833428L15Rik, Col9a2, Celf4, Osgin1, Fate1, Apoc1, Nrep, Rps26, mmu-miR-181d-5p,
Mir1898, Gdpd3, Marveld1, Ehf, Sirt6, Rhd, Dspp, Hoxa6, mmu-miR-291b-3p, mmu-miR-145a-5p, Hand2, Itga3, mmu-miR-124-3p, Adcy6, Tbx4, Gm13293, Trappc4, Gm15417, Ace2, Sp6, Trp53, Mir6406, Ppa1, Aif1l, Pknox2,
Baz2b, mmu-let-7b-5p, mmu-miR-30c-5p, Smo, mmu-miR-30c-1-3p, Mir6239, mmu-miR-1943-5p, mmu-miR-3572-5p, Snrnp200, Bmp6, Chga, Psmc6, mmu-miR-670-5p, mmu-miR-129-1-3p, Lypla2, Hspa9, Sp9, Usp15, Dusp1, mmu-miR-148a-3p, Mir5124a, mmu-miR-3085-5p, Tmem14c, Dnmt3a, mmu-miR-145a-3p,
Slc32a1, mmu-miR-6418-3p, Evc, mmu-miR-299b-5p, mmu-miR-187-5p, Mir1956, Ssu2, Clrn3, mmu-miR-1843a-3p, Lrrc2, Diablo, mmu-miR-1941-3p, Lgals4, Acin1, Ctnnd1, Mir5112, mmu-miR-3090-5p, Chchd7, Mir6353, mmu-miR-6418-5p, Mir28b, mmu-miR-124-5p, mmu-miR-325-5p, mmu-miR-295-5p, mmu-miR-3070a-3p,
Krt71, Tek, Mageb3, Dbt, Hoxa11os, mmu-miR-212-3p, Mir6414, Prrt1, Gdap2, Or51a7, Prss22, Cenpl, Astl, Gata3un, Fan1, Mir466j
